Organism: Mus musculus (genes given as human orthologs)
Source: Harmonizome dataset MPO Gene-Phenotype Associations
Set type: phenotype
Association: gene-phenotype associations from phenotyping studies of knockout mice
Measurement: association by various assays depending on phenotype

Genes (21):
- PROC (protein C, inactivator of coagulation factors Va and VIIIa)
- INS (insulin)
- PROS1 (protein S)
- FCER1G (Fc epsilon receptor Ig)
- COL4A1 (collagen type IV alpha 1 chain)
- SOX18 (SRY-box transcription factor 18)
- NOG (noggin)
- SCG5 (secretogranin V)
- CYP51A1 (cytochrome P450 family 51 subfamily A member 1)
- KLKB1 (kallikrein B1)
- BRAF (B-Raf proto-oncogene, serine/threonine kinase)
- RTEL1 (regulator of telomere elongation helicase 1)
- ZIC2 (Zic family zinc finger 2)
- RASA3 (RAS p21 protein activator 3)
- TBX6 (T-box transcription factor 6)
- OED
- ANP32B (acidic nuclear phosphoprotein 32 family member B)
- CRIM1 (cysteine rich transmembrane BMP regulator 1)
- FH (fumarate hydratase)
- LUM (lumican)
- KLF3 (KLF transcription factor 3)

Gene set: hematoma
Link: http://www.informatics.jax.org/searches/Phat.cgi?id=MP:0008817
